Organism: Canis lupus familiaris
Source: Gene Ontology annotations
Aspect: cellular component
Evidence codes: IBA biological aspect of ancestor; IEA electronic annotation

Genes annotated directly (4):
- A0A8I3S1W0: part of, IEA
- DIAPH3 (diaphanous related formin 3): part of, IEA
- MVB12A (multivesicular body subunit 12A): part of, IEA
- UEVLD (UEV and lactate/malate dehyrogenase domains): part of, IBA

Genes annotated directly: part of, IEA; IBA (4):
- VPS28 (VPS28 subunit of ESCRT-I)
- LOC102154185 (ubiquitin-associated protein 1-like)
- UBAP1 (ubiquitin associated protein 1)
- UBAP1L (ubiquitin associated protein 1 like)

Genes annotated directly: part of, IBA; IEA (6):
MVB12B TSG101 VPS37A VPS37B VPS37C VPS37D

GO term: ESCRT I complex
An endosomal sorting complex required for transport. It consists of the class E vacuolar protein sorting (Vps) proteins and interacts with ubiquitinated cargoes.
Identifier: GO:0000813
Parent terms: is a ESCRT complex; is a membrane protein complex; part of endosome membrane
